# MP_DECREASED_BONE_MINERAL_CONTENT

Organism: Mus musculus
Source: MSigDB 2026.2.Mm, Mammalian Phenotype Ontology

reduction in the amount (usually in grams/cm) of bone mineral divided by a bone-scanned area

Members (468):
1700030K09Rik, 2210408I21Rik, 4930447C04Rik, Abcb4, Abcc10, Abcd3, Acox1, Acsl5, Adam32, Adamts16, Adgrd1, Adgrf5, Adnp2, Agl, Agpat3, Agpat4, Ajap1, Ak4, Aktip, Alg13, Alg8, Alpk2, Anapc7, Ankrd52, Anln,
Ano4, Ano8, Anxa13, Ap1g1, Apobec2, Aptx, Aqp1, Arhgap17, Arhgap21, Arl10, Arl2bp, Arl4d, Arpc1a, Aspa, Atp6v0b, Atp8b1, AU040320, B3galnt2, Bach2, Banp, Baz2b, Bbs5, Bbx, Bcap29, Bcorl1,
Bgn, Bicral, Bmp2, Bmp5, Bola1, Brd9, Brms1l, Bscl2, Cacna2d1, Cacng3, Camsap3, Catsperz, Cbarp, Ccdc93, Cdh19, Cdk5rap2, Cdkl2, Cep19, Cep295, Cep89, Cers5, Ces5a, Cfap61, Cgrrf1, Chd2,
Chd7, Chsy1, Cldn12, Cldn18, Clpp, Clptm1l, Clrn2, Clstn1, Cmpk2, Cnep1r1, Cnot3, Cnot4, Cog6, Col10a1, Col1a1, Col1a2, Col7a1, Coq2, Coq8b, Cpap, Cpsf7, Cpt1c, Csnk1g3, Cspp1, Cxcl1,
Cxcr1, Cxxc4, Cyb561, Cybc1, Cyp17a1, Cyp27b1, Dapl1, Ddr2, Ddx10, Degs1, Dennd5b, Dgki, Dll1, Dmd, Dmp1, Dmxl2, Dnajb14, Dnase1l2, Dnd1, Dpf3, Dpp8, Duoxa2, Dusp3, Dym, Dytn,
Edem3, Eef1b2, Eif4g2, Elmod2, Elovl5, Eml3, Enam, Enpp1, Entpd6, Eomes, Erap1, Esf1, Esr1, Esrp1, Etv4, Evc2, Exoc3l, F2, F7, Fam20c, Fancl, Farsa, Fbf1, Fbn2, Fgf2,
Fgr, Flnb, Fndc3a, Fndc9, Foxk2, Fshr, Fzd3, G2e3, Gabrg2, Gabrg3, Gas7, Gh, Ghr, Ghrh, Ghrhr, Gja1, Gmds, Gnao1, Gnb2, Gngt2, Gnptab, Gnrh1, Golph3, Gpr15, Gpr65,
Gprasp2, Gria1, Grm1, Grm3, Gsg1l, Gspt2, Gsto1, H1f5, Hbs1l, Hdac8, Hdgfl3, Hectd2, Hectd3, Helq, Herc1, Hkdc1, Hook3, Id1, Ier5l, Ifitm1, Ighmbp2, Ikzf5, Il10, Il3, Il31ra,
Impact, Iqsec3, Irs1, Irx3, Itch, Jade2, Kash5, Kat14, Kbtbd7, Kbtbd8, Kcnc3, Kcne1, Kdm3a, Kiss1r, Kitl, Kl, Klf10, Klhl9, Krt32, Kti12, Lamc2, Lbr, Lce1f, Lepr, Letmd1,
Lmcd1, Lmna, Lmod3, Lpgat1, Lrp2, Lrp5, Lrrn3, Ltbp1, Ly6a, Lysmd1, Mamld1, Map7d1, Mbtps2, Mc3r, Mcph1, Mcu, Med10, Med23, Megf6, Mei1, Mettl6, Mgrn1, Miga2, Minar2, Mir129-2,
Mmaa, Mmp2, Mrap2, Mrpl23, Mrps15, Mrps22, Msl1, Mstn, Mtss1, Muc6, Myc, Myh1, Mylk4, Mynn, Myo6, Nacc1, Nbea, Nbeal2, Ncald, Ncbp1, Ncoa1, Negr1, Nek1, Nexmif, Nfil3,
Nherf1, Nhlh2, Nisch, Nkpd1, Nnat, Nos1ap, Npepps, Nr1h4, Nr2f6, Nsun2, Nucb1, Nwd1, Osbpl11, Otub1, P3h1, Pak1, Pals2, Pappa, Pcdh10, Pcnx2, Pcx, Pcyox1l, Pdxp, Penk, Pepd,
Pfas, Pfn1, Pgap4, Phex, Phldb1, Pias2, Pigf, Pigz, Pink1, Pkp4, Plac9, Poldip3, Postn, Pou2af3, Ppargc1a, Ppm1a, Ppp2r2a, Prdm10, Prdm14, Prdm5, Prkab1, Prmt3, Prr16, Prss2, Prx,
Pter, Ptgr1, Pth1r, Ptp4a1, Ptpdc1, Ptpn2, Ptpn6, Pxylp1, Pygm, Pyy, Qrsl1, Rab23, Rab24, Rab28, Rab3ip, Rabl2, Rbpms2, Rer1, Rhobtb3, Rhot2, Rln3, Rrbp1, Rtn4, Rttn, Runx2,
Runx3, Rusc1, Rwdd1, Rwdd2a, Scaf11, Scube3, Sdc3, Sdhc, Sema4d, Sema4f, Septin5, Serinc3, Serpinb2, Sh3gl2, Shh, Slc10a3, Slc12a5, Slc20a2, Slc22a17, Slc24a3, Slc25a21, Slc25a39, Slc38a10, Slc40a1, Slc48a1,
Slc4a10, Slc9a4, Smc3, Smim8, Smn1, Smoc2, Sms, Sncb, Snph, Snx10, Sox21, Sparc, Spata22, Spata31, Spidr, Spns2, Sra1, Sst, Stag3, Stat1, Stau2, Strbp, Swt1, Syce1, Syce2,
Syn3, Syt1, Tacr3, Tardbp, Tbc1d16, Tbl1xr1, Tcf20, Tdrd3, Tex38, Thra, Thsd7a, Timm50, Timp2, Tle4, Tmco6, Tmeff1, Tmem125, Tmem132a, Tmem138, Tmem161b, Tmem163, Tmod2, Tnfrsf11b, Tnks, Tnrc6b,
Tnxb, Topors, Tox, Tram1, Tram2, Trappc10, Trappc2l, Trappc9, Trim46, Trip13, Tspan13, Twsg1, Txndc11, Txnip, Ube2d3, Ube2j1, Ube2j2, Ube3a, Ube3c, Ube4a, Uchl1, Uhrf2, Umod, Usp53, Vdr,
Vkorc1l1, Wdr45, Wnt10b, Wwc2, Xkr4, Ylpm1, Ythdc2, Zc3h12c, Zdhhc20, Zfp160, Zfp174, Zfp202, Zfp467, Zfp593, Zfp746, Zfp92, Zmym4, Zscan10

Exact source: MP:0010124
